PMC2810306-1471-2164-10-613-S2.XLS-Up In Late stage-Ensembl
Homo sapiens, Enrichr library Rummagene signatures

Study: PMC2810306
Set type: gene sets mined from supplementary tables of open-access papers
Resource: https://rummagene.com/

Labelled up (41):
- ADAM17 (ADAM metallopeptidase domain 17)
- ALDOA (aldolase, fructose-bisphosphate A)
- AQP9 (aquaporin 9)
- ATG13 (autophagy related 13)
- CAP1 (cyclase associated actin cytoskeleton regulatory protein 1)
- CAPG (capping actin protein, gelsolin like)
- CCR1 (C-C motif chemokine receptor 1)
- CD163 (CD163 molecule)
- CHI3L1 (chitinase 3 like 1)
- CSTA (cystatin A)
- CSTF1 (cleavage stimulation factor subunit 1)
- DOK5 (docking protein 5)
- DUSP16 (dual specificity phosphatase 16)
- EDEM2 (ER degradation enhancing alpha-mannosidase like protein 2)
- ERBB2 (erb-b2 receptor tyrosine kinase 2)
- FCGR2A (Fc gamma receptor IIa)
- FCGR2B (Fc gamma receptor IIb)
- FCGR2C (Fc gamma receptor IIc (gene/pseudogene))
- GPS1 (G protein pathway suppressor 1)
- KHNYN (KH and NYN domain containing)
- LPAR5 (lysophosphatidic acid receptor 5)
- LYPD6B (LY6/PLAUR domain containing 6B)
- MRO (maestro)
- MRPL52 (mitochondrial ribosomal protein L52)
- MSR1 (macrophage scavenger receptor 1)
- NPAS2 (neuronal PAS domain protein 2)
- OSBPL2 (oxysterol binding protein like 2)
- PDCD10 (programmed cell death 10)
- RAB5IF (RAB5 interacting factor)
- ROMO1 (reactive oxygen species modulator 1)
- SELENOT (selenoprotein T)
- SENP2 (SUMO specific peptidase 2)
- SLC35E1 (solute carrier family 35 member E1)
- SLC9A7 (solute carrier family 9 member A7)
- SNX6 (sorting nexin 6)
- TIMM8B (translocase of inner mitochondrial membrane 8 homolog B)
- TMIGD3 (transmembrane and immunoglobulin domain containing 3)
- VSIG4 (V-set and immunoglobulin domain containing 4)
- ZMPSTE24 (zinc metallopeptidase STE24)
- ZNHIT2 (zinc finger HIT-type containing 2)
- ZNRD2 (zinc ribbon domain containing 2)
